Disease: myofibrillar myopathy 7
Species: Rattus norvegicus
Database: Rat Genome Database disease ontology annotations
Description: A myofibrillar myopathy that has material basis in homozygous mutation in the KY gene on chromosome 3q22.
Identifier: DOID:0080098
Synonyms: KY-RELATED CONDITION; MFM7
Parent terms: is a autosomal recessive disease; is a myofibrillar myopathy; is a Muscle Hypertonia
Evidence codes: ISO sequence orthology

Genes annotated directly (1):
- Ky (kyphoscoliosis peptidase): ISO from OMIM
